Therapeutic Target Database, clinical trial target

Drugs by highest clinical status
Phase 3: Neucardin (modulator)
Phase 1b: GGF (modulator)
Phase 1: GGF-2 (modulator)

Function: Concomitantly recruits ERBB1 and ERBB2 coreceptors, resulting in ligand-stimulated tyrosine phosphorylation and activation of the ERBB receptors. The multiple isoforms perform diverse functions such as inducing growth and differentiation of epithelial, glial, neuronal, and skeletal muscle cells; inducing expression of acetylcholine receptor in synaptic vesicles during the formation of the neuromuscular junction; stimulating lobuloalveolar budding and milk production in the mammary gland and inducing differentiation of mammary tumor cells; stimulating Schwann cell proliferation; implication in the development of the myocardium such as trabeculation of the developing heart. Isoform 10 may play a role in motor and sensory neuron development. Binds to ERBB4. Binds to ERBB3. Acts as a ligand for integrins and binds (via EGF domain) to integrins ITGAV:ITGB3 or ITGA6:ITGB4. Its binding to integrins and subsequent ternary complex formation with integrins and ERRB3 are essential for NRG1-ERBB signaling. Induces the phosphorylation and activation of MAPK3/ERK1, MAPK1/ERK2 and AKT1. Ligand-dependent ERBB4 endocytosis is essential for the NRG1-mediated activation of these kinases in neurons. Direct ligand for ERBB3 and ERBB4 tyrosine kinase receptors.
Synonyms: SMDF  (20-241); Pro-neuregulin-1, membrane-bound isoform  (20-241); NDF  (20-241); Heregulin  (20-241); HRGA  (20-241); HGL  (20-241); GGF  (20-241)
Gene: NRG1
Target: Pro-neuregulin-1 (Pro-NRG1)
